Organism: Homo sapiens
Source: ChEA3 tissue library, retina
Content: genes co-expressed with the factor in samples of this tissue

Co-expressed genes (300):
ZNF506, ZDHHC15, ZSCAN30, ZNF383, ZNF480, ORC4, ZNF562, FGF13, ZNF675, EFHC1, KPNA5, THUMPD1, CYP46A1, ATP9B, ODF2L, ZNF788P, PCDHA4, ZNF571, ZNF471, ZNF19, SLC35E3, FBXO15, CFAP69, APOL4, ZNF793,
INTU, XAF1, FSIP2, CYB5R4, FCRL5, FRK, KATNAL2, TPTEP1, ZNF347, FIRRM, SULT1B1, TPM3P9, RPS6KA5, ASB3, CCDC30, ASTN2, FAM241A, CRYBB2P1, KLF8, ZNF429, TMEM182, CTC-281F24.3, ZNF527, REL, TBC1D8B,
NFX1, TMEM212, SPATA6L, ANKLE1, HELB, GRIN2B, KLRD1, OLA1P3, CCDC169, ARHGAP15, CCDC122, CFAP54, ACSM2A, ZNF519, WDPCP, TOGARAM2, HTN1, MYLK3, ZNF44, ZNF585A, INO80C, HNRNPA1P54, AL138479.3, SHISA9, TCAF2,
CYSLTR1, FTO, ZNF585B, ANKRD20A19P, ZNF829, POTEC, CCDC144A, SHC4, C12orf76, ADAM32, MAB21L3, CFAP251, ZNF630, MORC4, HLA-DQA1, ACSM2B, RP11-307A17.2, ALG11, BLOC1S6, AKR1B15, CACNA1A, GLIPR1L2, CYB5R5, EPPIN, PGBD2,
TTC34, SEPTIN7P2, TMEM45A, SLFN12L, C4orf36, ZNF430, FAM228B, ZKSCAN3, RP11-536C10.3, GBP4, EPB41L4A, MIPOL1, NXNL2, HTN3, WHAMMP2, KIAA1328, MTND5P32, CD1A, FAM47E, KIR3DX1, RP11-526A4.1, TEX9, CCDC144BP, MTRFR, RP11-504P24.3,
AL356289.1, GSTM2, GSTO2, NECTIN4-AS1, GNRHR2, ZC3H11D, PPIAL4G, FAM221A, COL28A1, REXO1L1P, ANKRD26P1, MTCO3P13, AC079753.4, VWA3B, USP33, ERVW-1, ZBTB8B, DYNAP, CCDC125, DNAH3, SPTLC3, GRAMD4P3, AP4S1, HYKK, RP11-455G16.1,
SKINT1L, TNFRSF9, TAC4, OR4A14P, IQCF3, SEL1L2, KCNV1, MYORG, GOLGA2P11, NEDD4, LINC02898, B4GALNT2, RP11-749H20.3, PARP15, SCIMP, ZNF766, ATP10B, SRD5A1, CACNB4, RPL3L, ABO, ZNF333, ZNF814, WHAMMP3, NAALADL2,
RP11-74M13.4, PXYLP1, AL023806.1, AP002962.1, MPV17L, CNR2, ZNF670-ZNF695, LCLAT1, RP5-1000K24.2, ANXA13, AC008072.1, GYG2P1, CCDC90B, CYP2C9, RP11-153M7.3, SLC9A4, ARHGAP28, RP11-159F24.2, PLA2G7, TRPM8, ZNF445, CPN2, PTPRC, GABRP, TPH2,
L2HGDH, TMC2, CLN5, BTNL9, MUC3A, HHLA1, MTND6P14, FBXO24, AC004980.9, CHST12, LINC00680, OPHN1, C16orf54, MOSPD2, ZNF557, ACADSB, LIMS3, ZNF66, STK33, KYNU, C4BPB, CEP43, AC073065.3, SPINK1, RP11-402K9.1,
ERICH3, CMSS1, ADAMTS4, LRRC74B, ZNF200, ANKRD36BP2, TMPRSS11BNL, ABCA9, ANKRD20A3P, SHISAL2A, NME7, ZNF774, AL596220.1, TBC1D32, RP11-9J18.1, LHFPL5, MROH7, SFT2D2, RPL23AP82, MYOM3, MUC17, SIGLEC10, KLHL33, ARL10, OR7E94P,
WTIP, RPAP2, ABCC9, GLRA3, AR, KCNJ15, LINS1, KCNMB1, OLR1, PATE4, ANKRD20A8P, PRDM7, EFCAB12, CECR7, PPP5D1P, SPN, RP11-1217F2.17, BEST3, CYP4F11, MGAT4C, CIBAR2, UTS2B, LILRB4, SPP2, CYP4F8,
ADGRF1, TPRXL, SLC2A5, WFDC11, PACRGL, ZNF542P, KIAA2012, DIPK2B, HHLA2, CLEC4E, PDE11A, ATP5F1AP10, C2orf92, TESPA1, KLHL6, OFCC1, GADL1, C5AR1, KCNE4, TCEANC2, ZNF850, SCGB3A2, HLA-L, CAPS2, TNIP3

Transcription factor: ZNF493 (zinc finger protein 493)
